Therapeutic Target Database, successful target

Drugs by highest clinical status
Approved: Menthol (activator)
Phase 1: D-3263 (modulator); PF-05105679 (modulator)
Investigative: Perillaldehyde (inhibitor); hydroxycitronellal (activator); PMD38 (activator); thio-BCTC (blocker (channel blocker)); WS-12 (activator); frescolat ML (activator); eucalyptol (activator); 5-Benzyloxytryptamine (inhibitor); M8-B (blocker (channel blocker)); isopulegol (activator); frescolat MGA (activator); RQ-00203078 (antagonist); WS-5 (activator); WS-23 (activator); PBMC (blocker (channel blocker)); CPS125 (activator); AMTB (blocker (channel blocker)); geraniol (activator); WS-3 (activator); cooling agent 10 (activator); linalool (activator); icilin (activator); 2-(5-fluoro-1H-indol-3-yl)ethanamine (inhibitor); NADA (blocker (channel blocker)); 2-(7-(benzyloxy)-1H-indol-3-yl)ethanamine (inhibitor); 5-METHOXYTRYPTAMINE (inhibitor); ACAA (blocker (channel blocker)); 2-APB (blocker (channel blocker))

Function: Receptor-activated non-selective cation channel involved in detection of sensations such as coolness, by being activated by cold temperature below 25 degrees Celsius. Activated by icilin, eucalyptol, menthol, cold and modulation of intracellular pH. Involved in menthol sensation. Permeable for monovalent cations sodium, potassium, and cesium and divalent cation calcium. Temperature sensing is tightly linked to voltage-dependent gating. Activated upon depolarization, changes in temperature resulting in graded shifts of its voltage-dependent activation curves. The chemical agonist menthol functions as a gating modifier, shifting activation curves towards physiological membrane potentials. Temperature sensitivity arises from a tenfold difference in the activation energies associated with voltage-dependent opening and closing. In prostate cancer cells, shows strong inward rectification and high calcium selectivity in contrast to its behavior in normal cells which is characterized by outward rectification and poor cationic selectivity. Plays a role in prostate cancer cell migration (PubMed:25559186). Isoform 2 and isoform 3 negatively regulate menthol- and cold-induced channel activity by stabilizing the closed state of the channel.
Class: Transient receptor potential catioin channel
Synonyms: Trp-p8; Transient receptor potential-p8; Transient receptor potential cation channel subfamily M member 8; TRPP8; TRPM8; LTrpC6
Gene: TRPM8
Target: Long transient receptor potential channel 8 (TRPM8)
